Golgi to lysosome transport
Bos taurus, Gene Ontology annotations

The directed movement of substances from the Golgi to lysosomes.

Identifier: GO:0090160
Parent terms: is a Golgi to vacuole transport; is a lysosomal transport; is a cytosolic transport
Aspect: biological process
Evidence codes: IBA biological aspect of ancestor; IEA electronic annotation; ISS sequence or structural similarity

Genes annotated directly (2):
- AP4M1 (adaptor related protein complex 4 subunit mu 1): involved in, ISS; IBA
- CLN3 (CLN3 lysosomal/endosomal transmembrane protein, battenin): involved in, IBA

Genes annotated directly: involved in, IEA (7):
AP1G1, CCDC91, GAK, IGF2R, LAMP1, LAPTM5, M6PR
